# pre-t cell receptor complex

Organism: Homo sapiens
Source: Harmonizome dataset COMPARTMENTS Text-mining Protein Localization Evidence Scores
Set type: cellular component
Association: protein-cellular component associations from automated text-mining of biomedical literature
Measurement: association by text-mining

A receptor complex found on immature T cells consisting of a T cell receptor beta chain and the pre-TCR-alpha chain, along with additional signaling components including CD3 family members and additional signaling proteins. (Gene Ontology, GO_0043384)

Genes (109):
TRAC CD4 RAG2 CD3G LCK NOTCH1 CD3D RAG1 PTCRA TCF3 LCP2 NOTCH3 NOTCH4 TCF12 SLC6A7 CD44 CD247 ID3 IL7 RASGRP1 IL7R SPIB BCL11B EGR3 LFNG
CD3E CCR9 PIK3CD NRARP DLL1 TAL1 MIR181C GIMAP4 SOS2 CCL25 NKAP SYK FYN DLL4 BCL2A1 TCFL5 PRSS16 PSMB11 DLK1 LMO1 CD27 SRC HYI CD69 RORC
ITGAE VAV1 PLCG1 LAT GLI2 THEMIS CD5 FLT3 ZNF148 RASGRP3 LYL1 EGR1 TP53 CLPS TXK CXCL12 HELLS CBL BCL2L1 SH3KBP1 UNC119 GLI3 CXCR4 KIDINS220 CD7
FOXP3 CD48 SOS1 RAC2 PTEN LAT2 ID2 NUMB RGS1 FADD DOCK2 EPHA7 CACYBP PREB PIM1 MAML1 IL2RA AKT3 SMO CD1D DGKA DOCK5 ID1 CD37 FOXN1
BCR BCL11A SHC1 PAK2 AKT1 ETS1 CD38 BCL2L11 HNRNPL
